blood coagulation disease
Homo sapiens, Alliance of Genome Resources disease annotations

A hematopoietic system disease that is characterized by abnormal blood clotting or bleeding.

Identifier: DOID:1247
Synonyms: abnormality of coagulation; blood coagulation disorder; blood coagulation disorders; postpartum coagulation defect; postpartum coagulation defect with delivery
Parent terms: is a hematopoietic system disease
Child terms with annotated genes: hemophilia (25); disseminated intravascular coagulation (16); hemorrhagic disease (333); thrombophilia (32); purpura (41); Inherited Blood Coagulation Disease (83); Coagulation Protein Disorders (37)
Further genes annotated only to more specific terms: 337
Evidence codes: IAGP association of genotype and phenotype; IDA direct assay; IEP expression pattern

Associated genes (6):
- APOLD1 (apolipoprotein L domain containing 1): implicated, IAGP
- F7 (coagulation factor VII): implicated, IDA PMID:10469179
- GGCX (gamma-glutamyl carboxylase): implicated, IAGP PMID:9845520
- IFNL4 (interferon lambda 4 (gene/pseudogene)): implicated, IAGP PMID:27735085
- KLKB1 (kallikrein B1): implicated, IAGP
- PLAT (plasminogen activator, tissue type): marker, IEP PMID:1420814
